# palmitoleic acid

Organism: Homo sapiens
Source: DSigDB
Evidence: text mining of abstracts

Genes named with it (12):
- ELOVL6 (ELOVL fatty acid elongase 6): PMID 23341976, 23341976, 23539346, 24758572, 22851248, 21266672
- SCD (stearoyl-CoA desaturase): PMID 23790547, 21516322, 22183056, 20613975, 23000367, 23000367
- LINC01194 (long independently transcribed non-coding RNA 1194): PMID 20580676, 24267039, 23831436, 21303575, 19674491
- INS (insulin): PMID 21266364, 24074869, 21713385, 20820932, 21284985, 23150678
- GINS1 (GINS complex subunit 1): PMID 23393225, 23322253, 21774832, 22851248, 22768070, 23964317
- BBS9 (Bardet-Biedl syndrome 9): PMID 21255320, 23136137, 24758572, 22851248, 21095186, 22041902
- IGLL3P (immunoglobulin lambda like polypeptide 3, pseudogene): PMID 23077002, 23397267, 24594393, 24429537, 23831436, 21743257
- FADS1 (fatty acid desaturase 1): PMID 20599700, 22492525, 21084651, 21738729, 24309099, 23228690
- TNF (tumor necrosis factor): PMID 19910642, 23078640, 20529356, 23857174, 21046125
- CBL (Cbl proto-oncogene): PMID 23376733, 23619606, 21750705, 21741058, 24022867
- HSD11B1 (hydroxysteroid 11-beta dehydrogenase 1): PMID 24267039, 20943795, 21750705, 23195000, 19674491, 23015321
- FADS2 (fatty acid desaturase 2): PMID 20654606, 21920716, 23183516, 23362303, 23383292
